Transcription factor: CREB3L1 (cAMP responsive element binding protein 3 like 1)
Species: Homo sapiens
Database: ChEA3 tissue library, lung
Content: genes co-expressed with the factor in samples of this tissue

Co-expressed genes (300):
ATG10, RTN4, RP11-290O12.1, RND3, MGARP, COL9A1, PXDN, ARHGAP1, GRIN3B, PTN, EIF2S2P4, BASP1, MAGED1, POLN, PGAM1, COLEC10, AC006509.4, CARM1LP, RP11-368M16.6, PSMD7P1, AP000797.2, CTD-2579N5.4, SLC35E4, RPL5P20, BEND6,
IGLVVII-41-1, RP11-483E23.10, RP11-586K12.7, TSPY16P, USP9YP24, CH17-184J24.5, AC005042.1, AC006499.9, AC008622.1, AC008641.1, AC011380.1, AC012363.1, AC015818.6, AC016734.1, AC018902.1, AC022210.1, AC026449.1, AC055866.1, AC063956.1, AC063956.2, AC069499.1, AC073130.2, AC104581.1, AC105009.1, AL049872.1,
AL135842.1, AL138751.1, AL158839.1, AL356135.1, AP001888.1, CH17-184J24.2, CH17-184J24.3, CH17-184J24.4, CH17-220P3.1, CH17-220P3.2, CH17-220P3.3, CR759815.1, CR847794.1, GU182354.3, GU182354.5, GU182358.3, IGHD1-1, IGHD1-14, IGHD1-20, IGHD1-26, IGHD1-7, IGHD1OR15-1A, IGHD1OR15-1B, IGHD2-21, IGHD4-11,
IGHD4-17, IGHD4-23, IGHD4-4, IGHD4OR15-4A, IGHD4OR15-4B, IGHD5-12, IGHD5-18, IGHD5-24, IGHD5-5, IGHD5OR15-5A, IGHD5OR15-5B, IGHD6-13, IGHD6-19, IGHD6-25, IGHD6-6, IGHD7-27, IGHVIII-22-2, NMTRS-TGA3-1, RP1-66C13.2, RP11-1437A8.2, RP11-145M9.2, RP11-147B8.3, RP11-157B13.10, RP11-23E10.5, RP11-324E6.8,
RP11-453N3.7, RP11-467N20.8, RP11-468N14.8, RP6-166C19.17, RP6-166C19.18, RP6-166C19.20, RP6-166C19.23, TRBD1, TRDD1, TRDD2, TRDD3, TRIM60P10Y, WI2-1043J20.1, RP11-441G8.1, IGHD2OR15-2A, IGHD2OR15-2B, RP11-564H18.1, TSPY21P, RP11-483E23.12, RP11-536P16.11, RP4-655C5.7, RP11-373F14.1, RP11-32B5.4, RP11-1236K1.11, RP11-160K17.1,
CTD-3216D2.4, RP5-1014O16.9, IGLV3-31, RP11-373F14.2, RPL23P4, AC010086.5, RP11-395E19.5, RP11-733D4.2, PNPLA4P1, IGLVI-42, WI2-2221J1.1, RP11-1437A8.7, RP11-23E10.7, RP11-435I10.6, RP5-1114G22.1, RP11-450H5.3, MTND3P3, ELOCP14, ELOCP7, RP1-66C13.1, RP11-790L1.3, RP11-401E14.3, IGHD3OR15-3A, IGHD3OR15-3B, USP9YP17,
RP1-37N7.7, KRTAP9-10P, RP11-475C16.1, IGHVII-1-1, IGHVIII-5-1, RP11-541G7.4, USP9YP22, RP11-296L20.1, AL162426.1, MTND1P1, RP11-24P24.1, AC126407.1, AP000457.2, RP11-809F4.4, CTD-2526L21.2, RP11-5C23.4, AC097463.2, MTND4LP25, ELOCP13, SNX3P1Y, IGHVIII-67-3, RP11-586K12.5, GNG5P5, AC127391.3, MTCYBP6,
RP11-485B17.12, TRIAP1P1, RP13-526J3.1, TRBV5-2, FXYD6P3, RP11-25L5.2, HMGB1P22, SNRPGP7, OR7G15P, RP11-863N1.4, RP11-552E4.4, BPY2DP, RP11-344N17.13, RP11-1299A16.1, ELOCP5, IGLJ4, RP11-567B20.1, AC009491.1, FAM90A22, AC137527.2, DLGAP5P1, RP11-485B17.9, MTCO1P56, RP11-213N20.1, RP11-281H11.2,
RP4-562D20.2, CT476828.1, CT476828.10, CT476828.12, CT476828.13, CT476828.14, CT476828.16, CT476828.17, CT476828.18, CT476828.19, CT476828.2, CT476828.23, CT476828.24, CT476828.25, CT476828.3, CT476828.4, CT476828.6, CT476828.9, RP5-1021I20.7, CYP3A137P, RP11-31A23.1, RP11-359P18.6, RP11-17E15.1, RP11-338I24.1, RP13-483F6.2,
RP11-390C19.1, ELOCP4, IGLVVI-22-1, RP1-60G11.1, RP11-397K18.1, RAB9AP1, RAB9AP3, CHEK2P4, RP11-108F14.1, IGLVIV-53, AC027124.3, RP11-139F9.1, RP11-474O21.2, RP13-34L8.7, RP11-654C22.1, OR4X7P, CTD-2230M5.1, CTC-258N23.3, CYP3A54P, RPS29P28, RP11-686N4.1, LL22NC03-23C6.15, KRTAP20-4, AL133475.1, RP11-157B13.1,
RP11-157B13.14, KRTAP19-10P, DEFB108A, GU182339.6, AC008834.2, AC087499.8, RP11-23B5.2, TSEN15P3, RP11-109F19.1, RP11-74M13.3, RP11-110F24.1, RP11-657G5.2, IGKV3OR2-5, AC087651.2, KRTAP19-2, RPS29P26, RP11-485B17.3, RP11-272G22.1, RP11-275O4.4, MRPS18BP1, MED15P3, GNG5P1, RPL18AP17, AC010154.2, ABC12-47043100G14.2,
MTND3P8, HNRNPDLP3, SS18L2P2, RP11-1O2.2, RPS27P18, RP11-492L8.1, DEFA11P, RP11-543F8.3, RP11-118M12.1, TSPY18P, TSPY19P, RP3-491M17.1, RP1-85D24.4, RP11-147B8.2, RP11-161P17.2, AC017019.1, CT476828.15, CT476828.7, CT476828.8, ZYXP1, GS1-115M3.4, RP11-164O23.5, IGHVII-67-1, RP11-167H9.1, MED13P1
